ZNF85 (zinc finger protein 85)
Homo sapiens, ChEA3 tissue library, prostate

Content: genes co-expressed with the factor in samples of this tissue

Co-expressed genes (300):
GPALPP1, ZNF675, ZNF37A, PUS7L, ZNF568, ZNF667, ZNF850, ZNF347, TEX9, ZDHHC15, ZNF200, NPAP1, GPR137C, ZNF470, ZFP14, NIBAN3, PDE6A, TMC2, LHFPL5, ZNF670-ZNF695, ZNF519, KRABD5, ZNF37BP, TPH2, ACSM2B,
CTD-2245F17.3, KIR3DX1, NXNL2, OLA1P3, ZNF506, ASPA, ZNF382, ZNF793, METTL8, ZNF891, KCNV1, SPATA6L, ZNF431, ZNF426, ZNF562, ZNF674, ZNF829, CTCFL, RAD51D, POU5F2, SPATA17, ZNF283, AKR1B15, ZNF529, ZNF268,
ZNF611, AL023806.1, EFCAB6, ZNF713, POC1B, PCDHA4, CCDC171, RP11-455G16.1, B4GALNT2, ZNF527, CYB5R5, DLEU1, ZNF557, FAM227A, ZNF233, CTD-2554C21.2, SHC4, ZNF33B, ZNF493, RP5-1000K24.2, ZNF43, ZNF141, PLEKHA5, ZNF100, WHAMMP2,
RP11-307A17.2, HTN1, ZNF570, EFCAB11, SLC27A5, GABPB2, ODF2L, SCAI, THAP6, SLC60A2, ALG11, ZNF566, MTO1, CCDC122, XRCC2, SLFN12L, SHPRH, FAM47E, LRRC57, CCDC30, CTD-2311M21.2, ZNF430, FGF13, CTC-281F24.3, HTN3,
CRYBB2P1, IGFL4, GADL1, RP11-484L7.2, HERC2P5, KATNAL2, KIF6, CCDC125, ERVW-1, ACBD7, SLC14A2, ZNF26, CEP43, SAG, ZNF234, CACNG8, HELB, ABCA9, C4BPB, CLN5, ITK, LCTL, HERC2P8, TYW5, CAPS2,
TRMT9B, MIPOL1, RP11-226E21.4, PPIP5K2, ZNF101, ZNF480, FOXL2NB, SLC25A53, RP11-111M22.2, ZNF708, ZNF551, KLRD1, PGBD2, RPAP2, ATXN3, ZNF549, FAM221A, ABRAXAS1, ZSCAN30, WHAMMP3, AGO3, CACNA1A, STK33, TOGARAM2, ZFP82,
ZNF665, TSPAN19, GPR82, MMS22L, CYB5R4, ANKS4B, EPPIN, GALR1, C8orf34, AMN1, PAAF1, ZNF788P, C5AR2, EYS, GLIPR1L2, OR7E94P, TMEM67, TCEANC2, SLC1A6, ZNF225, DNAL1, AP4S1, RPP14, DELEC1, NOPCHAP1,
TIGD1, MCF2L2, ANKLE1, KYNU, DMAC2L, HYKK, SMAD2, ZNF124, KLF8, TMEM192, SPEF2, DDHD1, ADH4, SLC7A14, LCLAT1, RPS6KA5, RNF125, KCNE4, ZBTB8B, RGR, PPP2R2B, ZNF333, IYD, ZNF587B, FSIP2,
ZNF280D, CFAP97D1, AC156455.2, IRAK1BP1, TMEM212, TTC7B, WDPCP, CMSS1, NEDD4, AC073333.1, FAM241A, PGBD4, LINC02898, PRDM7, XKR4, HLA-DQA1, FRK, TTC34, GPLD1, ZNF440, ACTR3C, C12orf76, GSG1, DYNAP, LIN28A,
ZNF383, ZBTB8A, RP11-153M7.3, MPV17L, DCDC1, ZNF660, ZC3H11D, KIAA2012, AL596220.1, ACSBG1, ORC4, ARHGAP15, ATAD2B, MLANA, TMEM45A, OR11A1, PTCHD1, ZNF548, ATP9B, MGAT4C, ZNF33A, RP11-10O17.1, KLHL6, MTRFR, MYORG,
TRIM72, ZNF136, GPR155, USP49, ZBTB37, ZNF321P, SLC35E3, CCDC66, MBD5, GOLGA2P5, NOTCH2NLA, HTRA4, SLC16A7, RP11-15J10.8, ZNF844, ZNF8, TFAP4, AFG2A, TCAF2, ZNF429, BLOC1S6, SCAF11, KPNA5, GYG2P1, NAPG,
ZRANB3, ATP6V0A2, ZNF780A, FRA10AC1, ZNF546, PCBD2, FBXL2, CCDC144CP, ZNF826P, CNTLN, EXOSC6, CA5A, INO80C, ATP10B, ZNF320, ZNF573, ZNF766, EFHC1, SPC25, MORN3, ICA1L, TAC4, TSPAN10, RUFY2, UGGT2
